# leading edge of lamellipodium (GO:0061851)

Organism: Homo sapiens
Source: miEAA, GO Annotations indirect mature

microRNAs (38):
- hsa-miR-6884-5p
- hsa-miR-3929
- hsa-miR-6893-5p
- hsa-miR-6856-3p
- hsa-miR-4664-3p
- hsa-miR-514b-3p
- hsa-miR-6808-5p
- hsa-miR-4695-5p
- hsa-miR-363-3p
- hsa-miR-514a-3p
- hsa-miR-449b-3p
- hsa-miR-4722-5p
- hsa-miR-6756-3p
- hsa-miR-3127-3p
- hsa-miR-3913-3p
- hsa-miR-335-5p
- hsa-miR-4768-3p
- hsa-miR-4691-3p
- hsa-miR-1827
- hsa-miR-26b-5p
- hsa-miR-5690
- hsa-miR-665
- hsa-miR-4649-3p
- hsa-miR-512-5p
- hsa-miR-4478
- hsa-miR-485-5p
- hsa-miR-4433a-3p
- hsa-miR-940
- hsa-miR-139-5p
- hsa-miR-510-5p
- hsa-miR-3664-3p
- hsa-miR-4497
- hsa-miR-7160-5p
- hsa-miR-3140-3p
- hsa-miR-1180-3p
- hsa-miR-302f
- hsa-miR-219b-3p
- hsa-miR-489-3p
